Gene list: myoferlin
Species: Homo sapiens
Database: Harmonizome dataset GeneRIF Biological Term Annotations
Set type: biological term
Association: gene-biological term associations from literature-supported statements describing functions of genes
Measurement: association by literature curation

Genes (7):
- KDR (kinase insert domain receptor)
- MYOF (myoferlin)
- TJP1 (tight junction protein 1)
- DYSF (dysferlin)
- DNM2 (dynamin 2)
- CBL (Cbl proto-oncogene)
- OTOF (otoferlin)
